isoflurane
Homo sapiens, DrugCentral

Targets (24):
- GABRA1 (gamma-aminobutyric acid type A receptor subunit alpha1): positive allosteric modulator; mechanism of action; ion channel
- GABRA2 (gamma-aminobutyric acid type A receptor subunit alpha2): positive allosteric modulator; mechanism of action; ion channel
- GABRA3 (gamma-aminobutyric acid type A receptor subunit alpha3): positive allosteric modulator; mechanism of action; ion channel
- GABRA4 (gamma-aminobutyric acid type A receptor subunit alpha4): positive allosteric modulator; mechanism of action; ion channel
- GABRA5 (gamma-aminobutyric acid type A receptor subunit alpha5): positive allosteric modulator; mechanism of action; ion channel
- GABRA6 (gamma-aminobutyric acid type A receptor subunit alpha6): positive allosteric modulator; mechanism of action; ion channel
- GABRB1 (gamma-aminobutyric acid type A receptor subunit beta1): positive allosteric modulator; mechanism of action; ion channel
- GABRB2 (gamma-aminobutyric acid type A receptor subunit beta2): positive allosteric modulator; mechanism of action; ion channel
- GABRB3 (gamma-aminobutyric acid type A receptor subunit beta3): positive allosteric modulator; mechanism of action; ion channel
- GABRD (gamma-aminobutyric acid type A receptor subunit delta): positive allosteric modulator; mechanism of action; ion channel
- GABRE (gamma-aminobutyric acid type A receptor subunit epsilon): positive allosteric modulator; mechanism of action; ion channel
- GABRG1 (gamma-aminobutyric acid type A receptor subunit gamma1): positive allosteric modulator; mechanism of action; ion channel
- GABRG2 (gamma-aminobutyric acid type A receptor subunit gamma2): positive allosteric modulator; mechanism of action; ion channel
- GABRG3 (gamma-aminobutyric acid type A receptor subunit gamma3): positive allosteric modulator; mechanism of action; ion channel
- GABRP (gamma-aminobutyric acid type A receptor subunit pi): positive allosteric modulator; mechanism of action; ion channel
- GABRQ (gamma-aminobutyric acid type A receptor subunit theta): positive allosteric modulator; mechanism of action; ion channel
- GLRA1 (glycine receptor alpha 1): positive modulator; mechanism of action; ion channel
- GLRB (glycine receptor beta): positive modulator; mechanism of action; ion channel
- HTR2B (5-hydroxytryptamine receptor 2B): pKi 5.109; gpcr
- KCNK10 (potassium two pore domain channel subfamily K member 10): opener; mechanism of action; ion channel
- KCNK18 (potassium two pore domain channel subfamily K member 18): opener; mechanism of action; ion channel
- KCNK2 (potassium two pore domain channel subfamily K member 2): opener; mechanism of action; ion channel
- KCNK3 (potassium two pore domain channel subfamily K member 3): opener; mechanism of action; ion channel
- KCNK9 (potassium two pore domain channel subfamily K member 9): opener; mechanism of action; ion channel
